# MYOG (myogenin)

Organism: Homo sapiens
Source: ChEA3 tissue library, ovary
Content: genes co-expressed with the factor in samples of this tissue

Co-expressed genes (300):
SLC25A51P1, C16orf82, CTSLP8, IL36A, ADAMTS8, RP11-244J10.1, RPL7P34, MRM3P2, OR5BE1P, IL6RP1, AC226150.3, OR2AL1P, RP11-421K23.1, SPATA8, CYCSP4, DPRXP5, BCL9P1, MTCO1P31, KRT17P5, NUCKS1P1, RP11-11A5.1, BMS1P21, RP11-1180F24.1, AC007560.1, RP11-297B17.2,
RPL7P24, RP4-597J3.1, RP11-269G24.8, TRBV10-3, ATP5MGL, FCF1P1, HMGB1P11, QTRT1P1, RP11-760D2.7, RPL7P60, RP11-417N10.3, KLF18, LMOD3, CISD1P1, SFT2D3, FLACC1, SOFU1, PRSS35, YWHAZP3, RP11-44F21.4, CTD-2547E10.6, RP11-136F16.2, IFNA20P, KRT8P6, AKR1B1P6,
CTD-2061E19.1, HHATL, ARF4P1, FAM90A25P, ANKRD26P3, RP11-578F21.1, RP11-5N19.3, RP11-496H15.2, UMAD1, RPL26P30, SLC6A18, SRD5A3P1, ADAM12, RP11-126O22.4, RRAGD, THRAP3P1, RP1-261D10.1, DDX55P1, ASB18, GAPDHP33, RP11-57K17.1, TTC33, RPS20P35, SLC24A5, RP11-473O4.1,
SDR42E1P5, S100Z, RP11-315D13.1, ART3, HRH4, OR4D9, CTD-2369P2.10, MRPS11, RP11-178D12.2, RP11-841C19.1, MTCO1P6, OSR1, NCBP3, RP13-210D15.8, USP49, RP11-175B9.3, LRCH4, CDH12P4, RP4-809F18.1, SAMD3, POM121L6P, CENPCP1, AP000705.8, CIBAR2, SNX20,
MAGEB18, KAT14, RP11-435F17.3, CTD-2272G21.2, BDP1P, TPM3P7, RP4-814D15.2, GET1, NIPAL1, CDH12P1, CDH12P3, RP11-974F13, MMAA, PCBP3, KCNV2, PCDH11Y, IFNK, RP6-159A1.2, ZNF826P, AC026369.1, NEB, AC006116.13, ZDHHC15, PTX4, RP5-862P8.2,
OR9K1P, SIPA1L3, RP11-813B8.1, XCR1, LRRC37A12P, ANKEF1, KLHDC9, CTD-2544L4.1, KCTD9P1, IL12B, RP11-548K12.5, SLC5A2, RP11-331F4.4, RP11-296E7.1, SEPHS1P6, CTD-2140B24.4, CSNK2A3, TPD52L3, RP3-449O17.1, HSD3BP5, KLRC4, KCNJ3, EPM2A, GTF2H4, RP11-429P3.2,
POLR2MP1, TMPRSS2, TPRX1, FAM110A, RP11-51L5.7, RPL29P33, ITSN1, RP11-346E8.1, HNRNPA1P7, SLC30A3, GSDMB, MAJIN, YBX3P1, TRDN, RIMBP2, FAM91A3P, IL6R, RP13-395E19.4, DSTNP2, KRT8P33, RP11-24B13.2, RAB1C, SRD5A3, ASS1P7, PCDHGA4,
ZNF726, KIF2B, GNA14, OR4F16, OR4F29, CTD-2647E9.1, RASA3, NUDT17, OR7E94P, HMGB1P8, RPL23AP82, SPDYA, NLRP4, ZNF284, TMOD2, RPL12P44, FOXRED1, LY6G6E, SLC5A9, MMP19, HMGB4, RP11-117N2.2, OMG, RP4-730K3.3, ZNF830,
MAGI2, NOXRED1, RP11-566K19.12, PSMC1P2, SLC18A1, DRC12, SPTB, FNTAP2, RP11-597D13.7, TBCB, DDX25, SLC16A10, GTF2IP8, MYL1, ZBTB11, RPL23AP31, NCALD, NUTM2D, FNTA, CEACAM3, RTBDN, DDN, KCNA6, ADGRB1, CTD-2049O17.1,
SPRYD4, AFMID, DNAAF6, AC073091.2, CTB-159G17.3, LPAR4, RHOQP2, SCD5, MTCO1P55, RFTN1P1, CHURC1-FNTB, BECN1, RP11-277P12.6, TNNC2, DDX19A, UNC80, TREML2, MLLT3, SEC31B, NRF1, LURAP1, WDR17, CYP4F3, BEX2, GBP1P1,
NEDD8-MDP1, PCDH12, ZNF483, SLC25A48, ZNF765, ITGA10, MTCO2P27, MGC2752, AHSA2P, RIMS1, PRR27, TADA2A, RP11-886H22.1, NEDD4L, TMEM163, ADAM29, NEUROD1, RP11-229P13.27, OFD1, RP11-578F21.2, RP11-136I13.1, EI24, NUDT4B, NUDT4P2, LL0XNC01-116E7.1,
TMPOP2, RP11-438J1.1, RP11-231C18.3, RP11-724O16.1, GDPGP1, ZNF969P, ZNF525, GPN3, STAG3L5P, KLHL41, CRLF3, KCNMB4, HMGB3P17, TPTEP1, RP11-172C16.4, KCNJ2, CDH23, OR2AT4, TVP23C-CDRT4, GRM6, MRM1, RP11-11M20.2, UTS2B, PYCR2, RP11-339B9.1
